Relations of Homo sapiens PBX3 in MSigDB transcription factor motif sets, through Pathway Commons

PBX3 has its expression controlled by FOXO4; GTF3A; LEF1; MAZ; MEF2A; MEIS1; NKX2-1; POU3F2; SMAD4; YY1.